# Outer radial glia, Neocortex

Organism: Homo sapiens
Source: CellMarker 2.0
Tissue: Neocortex
Condition: normal

Marker genes (1):
- HOPX (HOP homeobox): experiment (PMID 34616070)

Papers: An atlas of cortical arealization identifies dynamic molecular signatures. Nature 2021 (PMID 34616070)
